Organism: Homo sapiens
Source: ChEA3 tissue library, brain
Content: genes co-expressed with the factor in samples of this tissue

Co-expressed genes (300):
PTPRS, EIF4G2, KIF21B, DCHS1, DPYSL3, ZMIZ1, AFDN, CELSR3, CEP170, GPC2, EFNA2, VANGL2, CACNA1H, CRMP1, IGSF3, PRRC2B, DPYSL5, GNG2, XPR1, DDX17, PLXNA1, TUBB3, ROBO1, LDB1, NREP,
CTNND1, CACNG4, GSK3B, KIDINS220, TTYH3, RAI1, MAGED4, IGLON5, RGMB, GTF2I, AFAP1, MAP6, UBA1, AGRN, NCAM1, SBK1, FNBP1L, TRIO, TUBB, PLPPR3, GOLGA2P7, PANK3, DUSP4, UBR4, MAGED4B,
PRRC2A, CELSR2, NEO1, MYT1, DBN1, GTF2IP4, FADS2, KDM6B, DLG5, HMGCS1, TUBB2B, SREBF2, ZFTA, ARID1A, CRACD, SRCAP, MMP15, CELF3, WASH5P, DCC, APC2, AL034550.1, ISLR2, MAPK8, GMIP,
TRIM28, XKR7, KIF26A, INA, KIAA1549, BAG6, ZMYM2, RBFOX2, TRIB2, SMPD3, AFF4, EBF3, ZNF532, PGAP1, ADAMTS10, SH3PXD2B, DACT1, SYN3, PLXNA3, SEMA6C, CHD3, ST8SIA2, SCRT2, GSE1, SLC25A36,
DYNC1H1, SDK1, PLXNA4, SCYL2, ARHGAP33, CICP14, ZNF697, L1CAM, MEIS3, TRIM67, LLGL1, SRRM2, MIB1, DDX39B, SLC35E2B, DOT1L, MATCAP1, ACLY, MARCHF4, ZKSCAN8, C1QL4, ZSWIM5, KMT2D, PTPRO, CDHR5,
NYNRIN, MEX3C, TSSK5P, LRRC55, NUTM2D, SELENON, SEC16A, MAB21L2, ROBO2, H1-0, YWHAQ, DISP3, EEF2, EXOC7, NES, GRIN2D, TRRAP, ACACA, MICAL1, OBSCN, MEIS2, CLASP1, TNRC18, STRN4, AC138035.3,
CNTFR, IGF1R, FASN, ONECUT2, UBAP2L, NUMA1, CDH24, DAPK1, PLCG1, NONO, ZNF445, FBN3, KDM3B, CAMSAP1, MAZ, WDR6, GPSM1, TUBA1A, ZNF609, TBC1D16, CAMSAP3, TTC3, NSD3, MTCL2, RTL6,
KIF1B, RP3-403A15.5, NOTCH1, OGT, SETBP1, TANC2, MGAT5, FARP1, CNOT12, TMEM132A, FSCN1, UBR5, MAST2, FRMD4A, SCN3A, FAT1, SLC4A8, NR2C2, CPSF1, MAP4K4, MAB21L1, SLC34A3, MED12, TET2, VAT1,
SESTD1, DCAF7, GPRIN1, CYTH2, PCDHGB4, LRRN1, SIPA1L2, PCBP4, ARL10, PBX1, ANKRD50, PARP6, ARHGAP35, BCL9, NOVA2, TNPO1, PBRM1, KDM5B, AP2B1, SEMA6A, KDM1A, TOP2B, PEG10, PTP4A1, NLGN2,
SARM1, MN1, POLR2A, HECTD4, NAV2, NOTCH3, RBM5, PTK7, ADAMTS7, WDR86, RP11-206L10.2, FIGNL2, PLXNB2, MED13L, MEGF6, HUWE1, ZSWIM8, DIDO1, CASK, ZSWIM4, SETD5, SMG1, DDX6, VASH1, HNRNPA0,
POLR2B, CROCC, KDM5C, STMN2, NCKAP5L, YLPM1, WDR82, NTN3, SEPTIN3, CTNNB1, GDI2, ZBTB12, TMEM178B, TAOK1, TENM3, LRP6, GPR45, HMGCR, UBXN7, IGSF9B, NNAT, MYO9B, SEPTIN11, ZNF664, LMBR1L,
TNKS, CYP4F35P, PTPRD, SLC39A6, IGFBPL1, GTPBP1, NXPH4, B4GALNT4, SHB, DVL3, KSR1, PHOX2B, MAGED1, KDM2B, RNF38, DNAJB5, GRAMD1A, ARL5B, SH3BP4, P2RX3, CREBZF, BIRC6, KLF7, CARMIL3, RBM12

Transcription factor: TET3 (tet methylcytosine dioxygenase 3)
